Compound: streptomycin
Species: Homo sapiens
Database: DSigDB
Evidence: PubChem bioassay activity

Targets (1):
- EHMT2 (euchromatic histone lysine methyltransferase 2): Potency 17.7828 uM
